Compounds and their targets, DGIdb
Organism: Homo sapiens

BMS-303141: ACLY (inhibitor; GuideToPharmacology)
NCI-372939: ACP1 (DTC)
GNF-PF-4353: ACP1 (DTC); CTDSP1 (DTC)
MVI-816: ACP3 (TTD)
MODIFIED VACCINIA ANKARA-BAVARIAN NORDIC: ACP3 (TdgClinicalTrial); KLK3 (TdgClinicalTrial)
SIPULEUCEL-T: ACP3 (binder; ChEMBL)
EXAMPLE 265 [WO2019097515A1]: ACSS2 (inhibitor; GuideToPharmacology)
RGN-259 eye drops: ACT (TTD)
ENVIRONMENTAL ESTROGEN: ACTB (NCI); CYP19A1 (NCI)
ALK2 INHIBITOR LDN-193189: ACVR1 (CIViC)
MEK-1/MEKK-1 INHIBITOR E6201: ACVR1 (CIViC)
FIDRISERTIB: ACVR1 (inhibitor; GuideToPharmacology)
ML347: ACVR1 (inhibitor; GuideToPharmacology); ACVRL1 (inhibitor; GuideToPharmacology); BMPR1A (inhibitor; GuideToPharmacology)
BMS-986260: ACVR1 (inhibitor; GuideToPharmacology); TGFBR1 (inhibitor; GuideToPharmacology); ACVR1B (inhibitor; GuideToPharmacology)
BDBM108945: ACVR1B (TTD)
US9682983, 33: ACVR1B (TTD)
US10030004, Compound 19: ACVR1B (TTD)
US10030004, Compound 33: ACVR1B (TTD)
US9682983, 1: ACVR1B (TTD)
US10030004, Compound 11a: ACVR1B (TTD)
BIMAGRUMAB: ACVR2A (antibody; GuideToPharmacology, TTD); ACVR2B (antibody, inhibitor; ChEMBL, GuideToPharmacology)
RAMATERCEPT: ACVR2B (TdgClinicalTrial); MSTN (inhibitor; ChEMBL)
ASCRINVACUMAB: ACVRL1 (inhibitor; ChEMBL, TTD)
METHYLMERCAPTOPURINE RIBOSIDE: ADA (NCI)
ANTIMALARIAL AGENT: ADA (NCI); CYP1A1 (NCI)
Ex vivo adenosine deaminase-transduced hematopoietic stem cell therapy: ADA (TTD)
GSK2696273: ADA (TTD)
ELAPEGADEMASE-LVLR: ADA (TTD)
ELAPEGADEMASE: ADA (TTD)
COFORMYCIN: ADA (inhibitor; ChEMBL)
ADERBASIB: ADAM10 (TTD); ADAM17 (TTD)
INCB7839: ADAM10 (TdgClinicalTrial); ADAM17 (TdgClinicalTrial)
COMPOUND 25 [PMID: 18068976]: ADAM10 (inhibitor; GuideToPharmacology)
GI254023X: ADAM10 (inhibitor; GuideToPharmacology); ADAM17 (inhibitor; GuideToPharmacology)
GW-3333: ADAM17 (TTD)
BMS-561392: ADAM17 (inhibitor; GuideToPharmacology)
US8772478, 1: ADAM33 (TTD)
US8772478, 5: ADAM33 (TTD)
US8772478, 3: ADAM33 (TTD)
US8772478, 2: ADAM33 (TTD)
